Gene list: Syndactyly type 2
Species: Homo sapiens
Database: Enrichr library Rare Diseases GeneRIF Gene Lists
Set type: genes associated with a disease
Resource: https://www.ncbi.nlm.nih.gov/gene/about-generif

Genes (30):
GCK, FGF9, SMOC1, CACNA1C, RUNX2, FGF2, HOXD13, APC, ITGA5, GLI3, STK36, LMBR1, FGFR1, IKZF1, CBL, DKK1, GJA1, ERBB2, SOST, ROR2, PTBP2, SPD3, FGF10, FGFR3, FBLN1,
CACNA1D, TWIST1, FGFR2, IFT38, CKAP2L
